CEP63 (Homo sapiens): relations recorded in MSigDB transcription factor motif sets

CEP63 has its expression controlled by ARNT; MAX; MYC; SP1; SREBF1; ZBTB14.